Organism: Homo sapiens
Source: Enrichr library Enrichr Users Contributed Lists 2020
Set type: gene lists contributed by users
Resource: https://maayanlab.cloud/Enrichr

Genes (42):
- AGAP1 (ArfGAP with GTPase domain, ankyrin repeat and PH domain 1)
- AK2 (adenylate kinase 2)
- AP1B1 (adaptor related protein complex 1 subunit beta 1)
- ASAH1 (N-acylsphingosine amidohydrolase 1)
- ATG12 (autophagy related 12)
- BECN1 (beclin 1)
- CCDC83 (coiled-coil domain containing 83)
- CCND1 (cyclin D1)
- CDCA7L (cell division cycle associated 7 like)
- CETN3 (centrin 3)
- COX7A2L (cytochrome c oxidase subunit 7A2 like)
- DDX19B (DEAD-box helicase 19B)
- DLGAP2 (DLG associated protein 2)
- ENOX2 (ecto-NOX disulfide-thiol exchanger 2)
- ERCC4 (ERCC excision repair 4, endonuclease catalytic subunit)
- ETNK1 (ethanolamine kinase 1)
- FAM76A (family with sequence similarity 76 member A)
- GCSH (glycine cleavage system protein H)
- GSTM4 (glutathione S-transferase mu 4)
- HPCAL1 (hippocalcin like 1)
- HSD3B7 (hydroxy-delta-5-steroid dehydrogenase, 3 beta- and steroid delta-isomerase 7)
- KRTAP5-4 (keratin associated protein 5-4)
- MAD2L1 (mitotic arrest deficient 2 like 1)
- NDN (necdin, MAGE family member)
- NFXL1 (nuclear transcription factor, X-box binding like 1)
- NKIRAS1 (NFKB inhibitor interacting Ras like 1)
- NTAN1 (N-terminal asparagine amidase)
- PAK2 (p21 (RAC1) activated kinase 2)
- PHACTR4 (phosphatase and actin regulator 4)
- PITRM1 (pitrilysin metallopeptidase 1)
- PNPLA7 (patatin like domain 7, lysophospholipase)
- PPAT (phosphoribosyl pyrophosphate amidotransferase)
- PTGES2 (prostaglandin E synthase 2)
- RUFY2 (RUN and FYVE domain containing 2)
- SAP30 (Sin3A associated protein 30)
- SLC25A36 (solute carrier family 25 member 36)
- TMBIM4 (transmembrane BAX inhibitor motif containing 4)
- TNIP2 (TNFAIP3 interacting protein 2)
- WDR27 (WD repeat domain 27)
- ZKSCAN3 (zinc finger with KRAB and SCAN domains 3)
- ZKSCAN4 (zinc finger with KRAB and SCAN domains 4)
- ZNF880 (zinc finger protein 880)

Gene set: Yifkm
